Organism: Homo sapiens
Source: Rat Genome Database disease ontology annotations
Evidence codes: IAGP association of genotype and phenotype

Genes annotated directly (1):
- CRYAB (crystallin alpha B): IAGP from OMIM; IAGP from ClinVar PMID:14681890; IAGP from ClinVar PMID:16483541; 16 more

Disease: dilated cardiomyopathy 1II
A dilated cardiomyopathy that has material basis in mutation in the CRYAB gene on chromosome 11q23.
Identifier: DOID:0110450
Synonyms: CMD1II
Parent terms: is a autosomal dominant disease; is a dilated cardiomyopathy
